SPI1 (Spi-1 proto-oncogene)
Homo sapiens, ChIP-Atlas target genes

Method: ChIP-seq peaks within 1 kb of the transcription start site, averaged over public experiments; at most 1,000 genes are listed

Genes ranked by mean peak score (1000):
EIF4ENIF1, DOCK8, CEACAM21, ALOX5AP, ACTR2, CCL4L2, C3orf86P, ZNF789, OSTF1, NMRK1, PKN1, NCF4, CCL4, TNNI2, NCKAP1L, TOR1AIP1, RCAN1, CD53, SLC43A2, NAT1, PACC1, SLC39A13, ELF1, NCF2, CTSS,
SYK, NLRC4, TMEM144, RAB11FIP1, HNRNPC, PDLIM2, RTN4, GPR18, SPTLC3, CCT5, ATPSCKMT, MRTFA, NIBAN3, RRM2B, PIK3R2, IRAG2, SIGLEC6, LPXN, YWHAG, STX7, TLR4, ABT1, TFAM, ZNF484, ABCG1,
ITGA4, SACK1A, CAB39, LAMP1, ARHGAP45, NCF1, ASPHD2, DENND4B, TLR6, IRF7, APOBEC2, CYRIB, RBM34, ZUP1, ZBTB47, SLC35F3, PPCDC, KIF3B, LSM2, FGD2, LILRA5, PIK3CG, SLC25A32, DCAF13, CD86,
DHRS9, TACC1, ITGAL, UCP2, VNN2, C4orf33, AHCYL2, HERPUD1, TYROBP, ATAD2B, BBS10, SCAMP4, ADAT3, CPQ, TRIM34, LST1, USP4, IQGAP1, TRIM2, OR10J3, KRT13, PLEK, FBXO41, ARHGAP25, ZNF385A,
GLIPR1, PRKAG2, LILRA4, PTPRC, DGKZ, NAGA, MEF2C, RPL27A, TMEM243, AFG2B, GATM, USF1, PPIB, PMFBP1, PGGT1B, DELE1, EIPR1, PHF2, SLC22A15, STOML1, BANK1, DAPP1, PML, NBR1, TOGARAM1,
KLHL28, FNTA, SLC2A5, TAF7, ELMO1, CBL, NTS, NDRG2, ZDHHC6, VTI1A, ARHGEF18, GCA, LYL1, MTMR14, OSBPL11, NFYC, TRAF3IP3, COX20, ACYP2, MITF, IPCEF1, RASSF2, CNPY3, SERPINF1, VPS26A,
IRF5, RXFP4, CLECL1, CNOT8, ARPC3, SP100, VTA1, NMBR, KHDC1, MTMR10, P3H2, BROX, AIDA, EPHB6, NFKBIE, KIF18B, FBXW7, WDFY4, AXDND1, NPBWR2, LAPTM5, CBLL1, RPS6KA1, ZNF219, RPS3,
YTHDF3, RNASE6, LINS1, ASB7, IL7R, WFDC3, DNTTIP1, BNIP3L, ECHDC1, MADD, TESPA1, POLD4, VCPIP1, C8orf44-SGK3, RPS19, BIRC3, MLKL, TAF15, TMT1A, ID3, PIPOX, IL19, IL10, TRAPPC4, RPS25,
CD33, KLHL26, CNKSR3, IFIH1, MCUB, BCL2A1, SP110, SEC31A, SLC25A25, NAIF1, HNRNPUL1, LY96, TET3, RPL17-C18orf32, RPL17, THAP9, SPATC1, UBN2, TALDO1, IKBKE, SCIMP, TIGD3, EXOSC9, CD84, RRP12,
DNASE2, FLI1, VAV1, NR3C1, CAMP, GNAI3, ORAI3, MICAL1, FCGR2B, AGPAT1, ECE1, MYDGF, APBB1IP, PEA15, SAMSN1, HCLS1, NUDT17, SCAMP1, MCCC1, PRR14L, SCNM1, LYSMD1, SF1, GPA33, CYB561A3,
PPIP5K1, CTSZ, LYZ, ENO4, LGALS8, LCP2, TMA16, INCENP, SLC30A6, FCER1G, MYH15, ARAP1, PPP1R11, RASGRP4, HIGD2B, BBS4, CHMP1B, LCP1, ABRAXAS2, DYRK1A, ZNF766, CDV3, RALB, SNX8, AIF1,
RASSF5, VPS8, INPP5D, RXRA, APOBR, PSMB8, FAM204A, ZC3H8, NDUFA2, IK, AREG, MYO1F, LSM5, LILRA2, TRIM38, CSNK1A1, GPR108, CYBC1, RINT1, P2RY6, NRBF2, RPL37, RFC5, ASL, MED1,
SLX4, ZNF45, ZNF235, POC5, BTK, RUMY3, SLC39A6, TFG, CFAP53, AP1B1, GORASP1, ITGB2, TTC21A, CYP21A2, PARVB, CCDC137, RNF20, NAV1, NUP155, MNDA, BICRAL, RAB1B, RPL28, TBCC, PNP,
TMEM229B, SMIM14, SAMD8, ATP2C1, SNRPD2, QPCTL, DEPDC5, MATCAP2, MYD88, IRF9, ZNF675, GPR55, PISD, ZNF225, SH3BP2, MAPK10, COMT, EXOC7, PPIL2, CRADD, PBX2, ETAA1, RABGEF1, TIMM9, SRGAP2B,
KIAA0586, RUMY4, POLR3GL, ANKRD34A, IL17RD, S100A5, ANLN, SRGAP2, RUMY1, RBM14-RBM4, RBM14, SRGAP2C, CCDC13, NEK8, TREX1, DSC2, HAX1, RPL23, SLX1B, SLX1A, BOLA2B, BOLA2, EIF5, ITPR2, ABL2,
RUMY2, ZEB1, RNF5, PRKACA, TNFAIP8, LDB1, SPTLC1, NLRP12, MS4A14, CEP126, STX12, GMIP, SIRPB1, CLC, LY6K, PRAME, ANGPTL5, STK4, HEXB, IL18BP, HLA-B, MAP3K2, ITGAM, RINL, WASHC4,
RMI1, HNRNPK, FBXO34, FPR2, RPRD2, DISC1, CASP8, SLC2A6, VNN1, KAT5, SLC6A6, RGS19, GTF2F2, IFNAR1, DOK3, TAGAP, RAD51, TFEC, AP3S1, TMX1, TANK, MRPL1, YPEL3, CIITA, ELOVL1,
NCEH1, EXOC6, SGK3, CCDC88B, ZBED11, OPRL1, CTSC, CPED1, ZNF668, ZNF646, BOLA2-SMG1P6, KANSL1, MYO6, STK11IP, AKAP10, GRAP2, CARD9, RPS6KC1, CDKN1A, PICALM, YWHAZ, PCF11, FAM110A, ATP6V0B, TBXAS1,
MCL1, PPEF2, MAP1LC3B2, RAB5A, EFHB, ATG5, EAF2, EFTUD2, DNAAF19, FBRS, YWHAB, ZFAND2A, PRPF4, CDC26, FSCN3, GCNT2, ZNF226, STAP1, ARPC2, CCNYL1, HLA-C, MAN2C1, GBGT1, RGS14, NUCB1,
SDS, ITPRIP, SNX10, PRTN3, SEC63, GGA1, STING1, MARCHF6, SMAP2, CERS6, WBP2, SP140, CUEDC1, SMG6, CD300A, ITIH1, RAD52, SH3TC1, SLC15A3, ATXN7L1, CDK7, DPEP2, DIO1, PARVG, TXNIP,
CENPP, NOL8, RBSN, PPP3R1, CSF2RA, VPS54, AVIL, OXR1, HERC1, PIK3CD, C16orf54, OCSTAMP, ANAPC15, MSANTD2, NEDD9, IKZF3, TOP3A, SMCR8, DYNLT2, ERMARD, RNF149, SLAMF7, PUS7L, IRAK4, CSK,
XRN2, ZFYVE26, TRAPPC6B, DZIP3, CIP2A, SIPA1L1, TFB2M, CNST, LGALS9C, PPP1R16B, TBX6, PAK1, RB1, NCAPG, NGDN, FABP6, ATL1, MRPS18B, TENT2, ZBTB6, MAP4K5, TPM3, RGS18, NLRP1, ZNF512,
PRIM2, DOCK10, C1RL, TBC1D4, CDC50A, ISL2, SCFD2, ZNF788P, UBAP2L, LTAP1, MAP3K14, NLRP3, GBF1, UBE2S, CCDC126, PSD4, IRF2BPL, ICAM4, AFTPH, SIPA1, NUMA1, LRTOMT, PPP4R3B, ARHGEF2, UBXN1,
LRRC8E, ZNF284, FAM111A, MYBPHL, RPL37A, SYS1, ARL2BP, ARHGAP24, FPR1, ADPGK, ATOSA, MAP3K21, HEPH, CDC42, WIPF1, ARMC5, CD68, FLII, SMIM15, MRPS18C, HELQ, EHD1, STIM1, UBAP1, PIK3R5,
MILR1, PHC2, TMBIM1, CREM, C5AR2, BICD2, ACP3, PTRHD1, CENPO, JDP2, CRCP, CCDC59, SLC1A5, AGA, HSH2D, AP1S2, MEMO1, GEMIN7, SPA17, SIAE, MTMR1, CUL7, DSE, NOL6, CASP2,
BPIFA2, SDHD, AIP, FLVCR2, MPDU1, LOC100996842, IGFL3, SART3, ISCU, FBXO38, SLC35E1, UBXN11, CD1A, RALGDS, MFSD11, MIS18BP1, HPS5, OTOP2, ARID5A, CPD, ZNF561, SH3BGRL3, PSEN1, CMTR2, GTF2H1,
RGL1, ARPC5, FES, STRADA, PTPN1, ING2, SIPA1L3, RAB6C, OTULIN, C1orf74, POMP, CDKL3, ITFG2, POLR3B, ARHGAP9, DNAJB11, HMGCS1, ERLIN2, CBR4, UFL1, MPV17, TNFSF13B, ZNF570, ZNF569, TRMT6,
MCM8, ITGA2B, NFKB1, GPR62, TMPRSS11D, IKBKB, GNAI2, POLR2G, B2M, PLSCR1, IKBKG, WDR87, ETV1, HSPH1, PTPN23, SHQ1, SNX2, INPP4B, PTPN22, SPAG1, AOAH, LRIG2, CXCR2, UGGT1, TARM1,
ERCC5, CCDC69, TTC1, RPS15, RPS6, HLA-DMA, ICAM1, BFSP1, LARS1, THAP1, ZNF224, INTS4, ORC4, MBD5, MPZL3, EP300, IGFBP7, SHOC1, TMEM168, MYBBP1A, CD93, HEATR6, SEC24D, WDR43, ARAP3,
NIPAL2, TRAF1, SIRPB2, DENND2D, RAB5C, ZNF318, RUFY1, ZNF296, DHRS3, HDDC2, TRAPPC9, UHRF2, RAB32, SCRT2, FERMT3, LIMS1, NOS3, CTSB, TMEM59, GRK3, GPR141, SLC7A7, ZNF684, CFP, TRIM16L,
CD300LF, DICER1, IDH2, CFAP20, RNASEK, EFCAB14, UBXN8, BTBD19, ZNF85, RIMOC1, EIF1AD, BANF1, DYNLT4, UVRAG, CCL22, FAM13B, TSLIG1, RBBP4, WASHC2C, DCLRE1C, SERTM2, BACC1, ADM5, TTC9C, CPNE8,
IBA57, OR2AE1, CPM, ZBTB18, PROS1, TMOD4, CNTRL, DOCK2, FCRL5, S100A11, NAIP, LRP10, HAAO, DPH6, PRDM10, EIF4A1, SZT2, MED8, GIMAP8, NFAM1, DHX8, ZNF100, ARL11, DRC7, ZAR1L,
BRCA2, HNRNPF, PLOD1, NUP153, PPP1CB, ACVRL1, PI16, DQX1, TNK2, TTYH2, PIGV, MAP10, DDX21, PABPC1, TMBIM6, PFDN5, CREB5, UBLCP1, TTC32, SIGLEC10, RGS3, AGPAT4, CD52, C1QB, ITSN1,
CRYZL1, PRND, GAPT, TET2, USE1, COX6A1, CCNI, PPP1R15A, MORF4L2, LSP1, ADA2, AP4E1, CYTH4, FNBP4, MTPN, LUZP6, LTC4S, RBBP5, DHDDS, SENP7, TIPE1, LGALS9B, CCNG1, ARF6, TMEM202,
CA13, PHF14, TPD52L2, BOC, UBE2E1, NBN, RAB8A, CLEC10A, RPL36A-HNRNPH2, RPL36A, ZNF93, LMO2, EIF2S1, ATP6V1D, HPS4, FAM120B, MARK2, TBC1D10B, MYL11, SARNP, ORMDL2, ATP6V0D1, RSL1D1, EPHX3, LTN1,
NRGN, MAP3K8, ATP2A3, AP2A1, GPR82, REEP5, NIBAN1, FGL2, FDFT1, KPNA4, RNF111, NINJ2, MRPL18, TMEM33, TRAPPC8, HAVCR2, CEP128, ST6GALNAC4, GALNT7, MCM5, TMEM91, B9D2, GOLGB1, HK3, FURIN,
ESPL1, GSDMD, OAS3, RP2, LAT2, ITGA7, HNRNPA0, ERF, PRDX6, IFI27L1, DDX24, DUSP2, VCAM1, CAT, FUCA1, TM2D1, RIOK2, GIMAP4, PM20D2, TDP1, TLK2, MS4A6A, SIRAL2, APOBEC3B, TAMALIN,
NUP35, SRSF10, SDHAF1, METAP1, EMC9, TOMM40, LYRM2, TSPOAP1, PLAGL1, SCG3, CCDC116, CNOT10, RAPGEF2, XKR9, LACTB2, FBXO21, TOM1L2, DRC3, BAG6, TAF5, ZNF564, SIRT6, TIMM23, PRRG2, NOSIP,
ZNF709, TBC1D10C, KIF5B, SLC4A8, GALNT6, ANKRD13A, UPF2, SEC14L1, C14orf93, NUDCD1, SYT11, GON4L, PROCA1, ARID3B, LILRA6, SH2B2, C6orf89, NDUFV3, CNPPD1, ODAD1, MAK, DDX18, PURB, CMC2, TMEM87B,
CSE1L, ERCC3, VKORC1, SEC22B, ZGPAT, ARFRP1, PSMA1, LDHD, BIRC2, ZNF888, TNFRSF10A, CFL1, CRIP1, MTF1, IKZF4, FHAD1, PYCARD, EPS8L3, LAMTOR2, ZNF234, ZNF106, CD163, PALB2, DCTN5, TCP1
